# venous blood vessel development

Organism: Gallus gallus
Source: Gene Ontology annotations
Aspect: biological process
Evidence codes: IEA electronic annotation

The progression of the venous blood vessel over time from its initial formation to the mature structure. Venous blood vessels carry blood back to the heart after the capillary bed.

Genes annotated directly (2):
- BMPR2 (bone morphogenetic protein receptor type 2): involved in, IEA
- A0A8V0XN14: involved in, IEA

Further genes annotated to more specific terms (5):
SEMA3C, PROX1, NOTCH1, TBX20, CHRD

Identifier: GO:0060841
Parent terms: is a blood vessel development
Child terms with annotated genes: pulmonary myocardium development (1); venous blood vessel morphogenesis (4)
